Organism: Caenorhabditis elegans
Source: WormBase anatomy annotations

Genes expressed here (2):
- nhr-57 (Nuclear hormone receptor family member nhr-57): WBPaper00056812
- pepm-1 (Aminopeptidase N-like N-terminal domain-containing protein): uncertain, WBPaper00005281

Genes expressed here: WBPaper00005281 (4):
B0034.1 perm-5 R12E2.7 W05B10.4

Structure: vulval cell
Hermaphrodite vulva
Identifier: WBbt:0004479
Parent terms: is a vulval syncytia precursor
Child terms with annotated genes: P5.ppal nucleus (1)
